# miRNA regulation of DNA damage response

Organism: Homo sapiens
Source: Harmonizome dataset WikiPathways Pathways 2024
Set type: pathway
Association: protein-pathway associations from curated pathways
Measurement: association by literature curation

Genes (69):
- CCNE1 (cyclin E1)
- SFN (stratifin)
- PMAIP1 (phorbol-12-myristate-13-acetate-induced protein 1)
- ATR (ATR checkpoint kinase)
- CDKN1B (cyclin dependent kinase inhibitor 1B)
- TP53 (tumor protein p53)
- APAF1 (apoptotic peptidase activating factor 1)
- RFC1 (replication factor C subunit 1)
- BID (BH3 interacting domain death agonist)
- RAD9A (RAD9 checkpoint clamp component A)
- RAD1 (RAD1 checkpoint DNA exonuclease)
- CDK4 (cyclin dependent kinase 4)
- DDB2 (damage specific DNA binding protein 2)
- PRKDC (protein kinase, DNA-activated, catalytic subunit)
- CCNE2 (cyclin E2)
- CCNB3 (cyclin B3)
- CDK5 (cyclin dependent kinase 5)
- PML (PML nuclear body scaffold)
- PIDD1 (p53-induced death domain protein 1)
- CCNG1 (cyclin G1)
- CYCS (cytochrome c, somatic)
- CDK2 (cyclin dependent kinase 2)
- TNFRSF10B (TNF receptor superfamily member 10b)
- CHEK2 (checkpoint kinase 2)
- RPA2 (replication protein A2)
- RAD51 (RAD51 recombinase)
- ATRIP (ATR interacting protein)
- E2F1 (E2F transcription factor 1)
- TLK1 (tousled like kinase 1)
- CCNB2 (cyclin B2)
- FAS (Fas cell surface death receptor)
- CDK1 (cyclin dependent kinase 1)
- SESN1 (sestrin 1)
- GADD45G (growth arrest and DNA damage inducible gamma)
- ABL1 (ABL proto-oncogene 1, non-receptor tyrosine kinase)
- CDC25A (cell division cycle 25A)
- CDKN1A (cyclin dependent kinase inhibitor 1A)
- GADD45B (growth arrest and DNA damage inducible beta)
- RRM2B (ribonucleotide reductase regulatory TP53 inducible subunit M2B)
- CREB1 (cAMP responsive element binding protein 1)
- RAD50 (RAD50 double strand break repair protein)
- RB1 (RB transcriptional corepressor 1)
- TP53AIP1 (tumor protein p53 regulated apoptosis inducing protein 1)
- SMC1A (structural maintenance of chromosomes 1A)
- BRCA1 (BRCA1 DNA repair associated)
- CCNB1 (cyclin B1)
- CHEK1 (checkpoint kinase 1)
- BAX (BCL2 associated X, apoptosis regulator)
- ATM (ATM serine/threonine kinase)
- CCND1 (cyclin D1)
- BBC3 (BCL2 binding component 3)
- FANCD2 (FA complementation group D2)
- HUS1B (HUS1 checkpoint clamp component B)
- NBN (nibrin)
- TLK2 (tousled like kinase 2)
- RAD17 (RAD17 checkpoint clamp loader component)
- GADD45A (growth arrest and DNA damage inducible alpha)
- H2AX (H2A.X variant histone)
- CASP9 (caspase 9)
- CASP3 (caspase 3)
- CDK6 (cyclin dependent kinase 6)
- RAD52 (RAD52 DNA repair protein)
- CCND3 (cyclin D3)
- MYC (MYC proto-oncogene, bHLH transcription factor)
- CDC25C (cell division cycle 25C)
- CCND2 (cyclin D2)
- CASP8 (caspase 8)
- MDM2 (MDM2 proto-oncogene)
- MRE11 (MRE11 double strand break repair nuclease)

Link: https://www.wikipathways.org/pathways/WP1530.html
